Organism: Schizosaccharomyces pombe
Source: PomBase single-locus phenotype annotations

Genes whose perturbation gives this phenotype (3):
- ago1 (argonaute): ago1delta (deletion, microscopy) PMID:27738016
- dcr1 (dicer): dcr1delta (deletion, microscopy) PMID:27738016
- rdp1 (RNA-directed RNA polymerase (RDRC) Rdp1): rdp1delta (deletion, microscopy) PMID:27738016

Phenotype: abnormal chromosome segregation during G1 to G0 transition
A cellular process phenotype in which chromosome segregation is abnormal during one or both of the cell divisions that a cell undergoes prior to entering quiescence (G0).
Identifier: FYPO:0007645
Synonyms: abnormal chromosome segregation during establishment of cell quiescence; abnormal chromosome segregation during G1/G0 transition
Parent terms: is a abnormal chromosome segregation
